# ZNF765 (zinc finger protein 765)

Organism: Homo sapiens
Source: DoRothEA, low-confidence levels D and E
Confidence scale: A (highest, curated) to E (lowest, predicted from motifs or co-expression)

Confidence E, positive mode of regulation (113):
ACVR2B ADPGK AGO3 ALG10B ANGEL2 ANKRD49 ANKZF1 ATG12 AVL9 CBR4 CCDC174 CCDC39 CD160 CDAN1 CEP295 CEPT1 COX19 CTPS2 CYP20A1 DCLRE1C DCP2 DDI2 EDRF1 ERCC5 ERICH1
EXOC1 EYS FAM76B FSAF1 GGNBP2 GPALPP1 HAUS3 KCNMB3 KHNYN KIAA0319L KICS2 KRIT1 LRIG2 LTO1 MAVS MCM9 MED23 MLH3 MRE11 NCBP3 NEK3 NFATC2IP NUP43 OGT PIAS3
PPWD1 PROSER3 PRP4K RBM26 RESF1 RETREG3 RNF32 RPAP2 RUFY2 SEPSECS SETDB1 SLC30A6 SP1 STK17B TAF1C TASOR TBP TENT2 THAP6 TMEM68 TRIM56 TRMT10B TSLIG2 TTC17 TYW5
UNKL USP45 WDR11 WDR37 XPC ZBTB34 ZDHHC6 ZKSCAN1 ZNF101 ZNF141 ZNF169 ZNF175 ZNF224 ZNF225 ZNF23 ZNF253 ZNF264 ZNF354B ZNF354C ZNF397 ZNF451 ZNF480 ZNF525 ZNF546 ZNF611
ZNF621 ZNF7 ZNF701 ZNF708 ZNF717 ZNF75D ZNF761 ZNF813 ZNF84 ZNF845 ZNF850 ZSCAN29 ZZZ3
